# negative regulation of lipoprotein metabolic process

Organism: Sus scrofa
Source: Gene Ontology annotations
Aspect: biological process
Evidence codes: IEA electronic annotation

Any process that stops, prevents, or reduces the frequency, rate or extent of the chemical reactions and pathways involving lipoproteins, any conjugated, water-soluble protein in which the nonprotein group consists of a lipid or lipids.

Genes annotated directly (2):
- ITGB3 (integrin subunit beta 3): involved in, IEA
- ITGAV (integrin subunit alpha V): involved in, IEA

Further genes annotated to more specific terms (1):
APOD

Identifier: GO:0050748
Synonyms: down regulation of lipoprotein metabolic process; down-regulation of lipoprotein metabolic process; downregulation of lipoprotein metabolic process; negative regulation of lipoprotein metabolism
Parent terms: is a regulation of lipoprotein metabolic process; is a negative regulation of protein metabolic process
Regulates: negatively regulates lipoprotein metabolic process
Child terms with annotated genes: negative regulation of lipoprotein oxidation (1)
